procentriole
Danio rerio, Gene Ontology annotations

A cellular structure that is the site of a developing centriole, which will become a microtubule organizing center. During the canonical pathway of centriole duplication that occurs during the cell division cycle, procentrioles grow at the proximal ends of both mother and daughter centrioles. In the newly divided cells, the original mother and daughter centrioles become mother centrioles while the procentrioles become the new daughter centrioles. Procentrioles can also arise from de novo pathways that occur in multiciliated cells. In ciliated epithelial cells, numerous procentrioles arise form electron dense material referred to as fibrous granules and deuterosomes. The pathway of procentriole formation in multiciliated protists appears to be similar to that in mammalian multiciliated epithelium. In sperm of primitive land plants, multiple procentrioles are formed from a blepharoplast giving rise to multicilated sperm cells.

Identifier: GO:0120098
Parent terms: is a cellular anatomical structure; part of cytoplasm
Aspect: cellular component
Evidence codes: NAS non-traceable author statement

Genes annotated directly (1):
- plk4 (polo-like kinase 4 (Drosophila)): located in, NAS PMID:24997597

Complexes and other annotated entities (2):
- CEP152-PLK4 complex: located in, NAS PMID:24997597
- CEP192-PLK4 complex: located in, NAS PMID:24997597
